Organism: Mus musculus
Source: miEAA, miRBase Seed family mature

microRNAs (1):
- mmu-miR-1668

microRNA set: AAAGGCC
